microRNA set: fear response (GO:0042596)
Species: Rattus norvegicus
Database: miEAA, GO Annotations indirect mature

microRNAs (7):
rno-let-7d-5p, rno-miR-10b-5p, rno-miR-124-3p, rno-miR-134-5p, rno-miR-206-3p, rno-miR-30e-5p, rno-miR-376b-5p
